Organism: Homo sapiens
Source: ChEA3 tissue library, hematopoietic
Content: genes co-expressed with the factor in samples of this tissue

Co-expressed genes (300):
RP11-748L13.2, SP7, PCDH10, CD207, ZSWIM5P3, AC087762.1, SERPINA9, MEGF10, CD1A, KRT18P21, IL22RA2, OR7E104P, FCGBP, RP11-1029F8.1, RS1, CXCL9, POU3F3, DLX3, CCL17, RP11-554D14.4, HLA-DQB2, TPBGL, RPL36A-HNRNPH2, NCAM2, ISM1,
ME1, TMEM191B, SPINK6, AC090498.1, RPL13P, CTD-3214H19.16, SLC25A1P1, NCKAP5, CH25H, UROC1, CTD-2207O23.10, RP11-134F2.7, CTD-2192J16.22, DIAPH1, S100B, CCL13, SYCE3, EDIL3, AL928654.7, BAMBI, LCN1, OR7E101P, RP11-1281K21.10, MYL7, APOC1,
MDFI, DIO3, NCAM1, NKX1-2, SLCO2A1, SALL1, RCOR2, PODXL, MUSK, EVX1, SOX17, KRT16P3, COL11A1, GJA1, KRT16P1, CLDN6, PITX2, PRR22, GATA6, LIN28A, KRT16P2, FTH1P2, NTS, HAND1, PRTG,
RP11-959F10.5, OR5H5P, IRS4, ALX3, SERPINF2, NICOL1, NES, AC007568.1, SPRY4, PEBP4, RP11-876N24.1, FBN2, RPRM, TENM3, SFRP2, RPL17-C18orf32, SP6, ARHGAP40, KB-1269D1.8, PCDHA14, SP5, ANKRD22, CD1B, RP11-11A9.1, RP11-736N17.11,
ZIC3, SHISA6, APLNR, BMP4, FP325317.1, KRT8, PABPC4L, MATN3, FLRT3, HAPLN1, CTB-63M22.1, TMSB10, ACTC1, MICF, CTC-260F20.3, RP11-691N7.6, CFC1B, PRDM13, LHX1, ITLN2, MMRN1, CTD-2195M15.1, RNASEK-C17orf49, KRT18, MYO1B,
ANKRD1, MMP20, IL20RA, RP11-404O13.4, COL26A1, LRRN1, TBXT, SLAMF8, GPRC5B, MEF2B, FTH1P15, COL5A2, RP11-359E7.3, SHISA8, H2BC27P, EPHX1, SH3PXD2B, PTPRF, SHISA3, CST1, ALG1L7P, LYPD6, LEFTY2, CD81, CST2,
CCR6, HSPB8, RHOBTB3, AC007192.4, CPLANE2, MARK1, SYTL5, COL4A6, NLGN4X, SERPINH1, ITGB1, APP, SLC39A14, CLCN4, RP11-1099M24.7, TEAD2, TRABD2B, CICP7, VWA1, CTD-2576F9.1, PCOLCE, TMEM160, CCKBR, WLS, SQLE,
MAGEB17, C3, TUBB2B, HAS2, BNIP3, SCGB3A1, GATA4, PEG10, GPC6, SMAD3, PTPRU, AHCYL1, EPHX3, FREM2, SIPA1L2, RP13-643D4.1, CDX2, CTD-2014B16.2, LCMT2, AFDN, ATP12A, ECM1, RBPMS2, EFS, ZDHHC1,
COX7A1, PCDHA12, NKX2-2, LGI2, NUAK1, NCS1, COL4A1, STT3B, GRP, HTR3A, RP11-181C21.4, CDH2, SNX7, PCGF2, PEA15, AMOTL2, PLXNA1, CRIPTO, DOK4, P3H2, RP4-583P15.15, ANO4, ALPK3, FIBIN, SEMA3G,
FSCN1, SEPTIN10, MAP1B, IER3, MARCO, PKM, PMP22, VPS37D, OLFM2, RNF208, CFC1, TRIM26BP, SCD, MSX2, GLIS2, CALCR, LIN28B, CDH11, DAB2IP, SSC4D, TEAD1, VANGL2, GPR37, LGALS2, RP11-93H10.1,
APOE, CER1, CDC42BPB, GSC, RSPO2, COL5A1, BMP2, RPL38, MACROH2A2, CNTNAP2, AC018463.4, AGRP, DKK3, CBARP, FZD7, TTC39CP1, UNC5B, SLC7A8, GLI3, DKK2, GS1-69O6.1, CST4, FBXL7, EPB41L1, SLC39A2,
ANTXR1, ITGAV, PCDHB8, MXRA7, RPS21, ADAMTS12, HMGN1P13, MMP15, SMAD6, RPL3P4, PRSS35, MMP14, CACNA2D2, RP11-471M2.4, PRRG3, LEFTY1, COL4A2, HSPA12A, GADD45GIP1, PACSIN3, FERMT2, RP11-282M24.1, GBE1, PCDHA11, INO80B-WBP1

Transcription factor: CDX1 (caudal type homeobox 1)
